Set: Membrane trafficking
Species: Homo sapiens
Database: Enrichr library BioPlanet 2019
Set type: genes taking part in a curated pathway
Resource: https://tripod.nih.gov/bioplanet/

Genes (133):
- VPS37B (VPS37B subunit of ESCRT-I)
- ARRB1 (arrestin beta 1)
- GJD4 (gap junction protein delta 4)
- CHMP5 (charged multivesicular body protein 5)
- AP1M1 (adaptor related protein complex 1 subunit mu 1)
- DNM1 (dynamin 1)
- SEC24C (SEC24 homolog C, COPII component)
- GJC2 (gap junction protein gamma 2)
- VPS37D (VPS37D subunit of ESCRT-I)
- GJB6 (gap junction protein beta 6)
- CHMP3 (charged multivesicular body protein 3)
- AP2M1 (adaptor related protein complex 2 subunit mu 1)
- DTNBP1 (dystrobrevin binding protein 1)
- SEC23A (SEC23 homolog A, COPII component)
- AP1S3 (adaptor related protein complex 1 subunit sigma 3)
- SAR1B (secretion associated Ras related GTPase 1B)
- NECAP1 (NECAP endocytosis associated 1)
- GJD3 (gap junction protein delta 3)
- GJB2 (gap junction protein beta 2)
- RAB5C (RAB5C, member RAS oncogene family)
- AP3S1 (adaptor related protein complex 3 subunit sigma 1)
- ARCN1 (archain 1 coat protein complex I subunit delta)
- CHMP4C (charged multivesicular body protein 4C)
- VPS28 (VPS28 subunit of ESCRT-I)
- IGF2R (insulin like growth factor 2 receptor)
- GJA10 (gap junction protein alpha 10)
- VTA1 (vesicle trafficking 1)
- AP1M2 (adaptor related protein complex 1 subunit mu 2)
- TPD52 (tumor protein D52)
- COPB2 (coat protein complex I subunit beta 2)
- SORT1 (sortilin 1)
- GJA9 (gap junction protein alpha 9)
- TPD52L1 (TPD52 like 1)
- GJC1 (gap junction protein gamma 1)
- GBF1 (golgi brefeldin A resistant guanine nucleotide exchange factor 1)
- SNAP23 (synaptosome associated protein 23)
- MYO6 (myosin VI)
- AP1G1 (adaptor related protein complex 1 subunit gamma 1)
- YIPF6 (Yip1 domain family member 6)
- STAM2 (signal transducing adaptor molecule 2)
- ARFGAP1 (ARF GTPase activating protein 1)
- TSG101 (tumor susceptibility 101)
- PUM1 (pumilio RNA binding family member 1)
- BLOC1S4 (biogenesis of lysosomal organelles complex 1 subunit 4)
- VPS37C (VPS37C subunit of ESCRT-I)
- CLTB (clathrin light chain B)
- CPD (carboxypeptidase D)
- PREB (prolactin regulatory element binding)
- SEC24B (SEC24 homolog B, COPII component)
- SRC (SRC proto-oncogene, non-receptor tyrosine kinase)
- GJB3 (gap junction protein beta 3)
- SNX2 (sorting nexin 2)
- TJP1 (tight junction protein 1)
- GNS (glucosamine (N-acetyl)-6-sulfatase)
- VAMP7 (vesicle associated membrane protein 7)
- VAMP2 (vesicle associated membrane protein 2)
- BLOC1S6 (biogenesis of lysosomal organelles complex 1 subunit 6)
- CHMP4A (charged multivesicular body protein 4A)
- CLTA (clathrin light chain A)
- FTH1 (ferritin heavy chain 1)
- BLOC1S1 (biogenesis of lysosomal organelles complex 1 subunit 1)
- M6PR (mannose-6-phosphate receptor, cation dependent)
- HSPA8 (heat shock protein family A (Hsp70) member 8)
- GJB5 (gap junction protein beta 5)
- AP4B1 (adaptor related protein complex 4 subunit beta 1)
- CHMP4B (charged multivesicular body protein 4B)
- AP3B1 (adaptor related protein complex 3 subunit beta 1)
- SEC24A (SEC24 homolog A, COPII component)
- BLOC1S3 (biogenesis of lysosomal organelles complex 1 subunit 3)
- OCRL (OCRL inositol polyphosphate-5-phosphatase)
- CLTC (clathrin heavy chain)
- CTSZ (cathepsin Z)
- FTL (ferritin light chain)
- NAPA (NSF attachment protein alpha)
- AP1S1 (adaptor related protein complex 1 subunit sigma 1)
- VPS4B (vacuolar protein sorting 4 homolog B)
- PICALM (phosphatidylinositol binding clathrin assembly protein)
- COPB1 (coat protein complex I subunit beta 1)
- UBA52 (ubiquitin A-52 residue ribosomal protein fusion product 1)
- HGS (hepatocyte growth factor-regulated tyrosine kinase substrate)
- GJA1 (gap junction protein alpha 1)
- CHMP2A (charged multivesicular body protein 2A)
- CLTCL1 (clathrin heavy chain like 1)
- UBC (ubiquitin C)
- COPA (coat protein complex I subunit alpha)
- GJB7 (gap junction protein beta 7)
- SH3GL2 (SH3 domain containing GRB2 like 2, endophilin A1)
- TXNDC5 (thioredoxin domain containing 5)
- SEC24D (SEC24 homolog D, COPII component)
- DAB2 (DAB adaptor protein 2)
- AP1S2 (adaptor related protein complex 1 subunit sigma 2)
- GJA5 (gap junction protein alpha 5)
- GJA4 (gap junction protein alpha 4)
- CHMP7 (charged multivesicular body protein 7)
- UBB (ubiquitin B)
- DNM2 (dynamin 2)
- HIP1R (huntingtin interacting protein 1 related)
- CLINT1 (clathrin interactor 1)
- GJB4 (gap junction protein beta 4)
- GJB1 (gap junction protein beta 1)
- TGOLN2 (trans-golgi network protein 2)
- AP1B1 (adaptor related protein complex 1 subunit beta 1)
- SNX5 (sorting nexin 5)
- DNASE2 (deoxyribonuclease 2, lysosomal)
- RPS27A (ribosomal protein S27a)
- GJA3 (gap junction protein alpha 3)
- VPS37A (VPS37A subunit of ESCRT-I)
- SEC13 (SEC13 homolog, nuclear pore and COPII component)
- VPS36 (vacuolar protein sorting 36 homolog)
- GJA8 (gap junction protein alpha 8)
- VPS25 (vacuolar protein sorting 25 homolog)
- SEC31A (SEC31 homolog A, COPII component)
- AP4E1 (adaptor related protein complex 4 subunit epsilon 1)
- CHMP6 (charged multivesicular body protein 6)
- GAK (cyclin G associated kinase)
- GJD2 (gap junction protein delta 2)
- DNAJC6 (DnaJ heat shock protein family (Hsp40) member C6)
- SNAPIN (SNAP associated protein)
- ARF1 (ARF GTPase 1)
- COPG1 (coat protein complex I subunit gamma 1)
- TFRC (transferrin receptor)
- STAM (signal transducing adaptor molecule)
- PIK3C2A (phosphatidylinositol-4-phosphate 3-kinase catalytic subunit type 2 alpha)
- TBC1D8B (TBC1 domain family member 8B)
- VAMP8 (vesicle associated membrane protein 8)
- SNF8 (SNF8 subunit of ESCRT-II)
- CHMP2B (charged multivesicular body protein 2B)
- SH3D19 (SH3 domain containing 19)
- COPZ1 (coat protein complex I subunit zeta 1)
- VPS4A (vacuolar protein sorting 4 homolog A)
- STX4 (syntaxin 4)
- COPE (coat protein complex I subunit epsilon)
- SNX9 (sorting nexin 9)
